Renal Hypodysplasia/Aplasia 1
Rattus norvegicus, Rat Genome Database disease ontology annotations

This disease falls at the most severe end of the spectrum of congenital anomalies of the kidney and urinary tract (CAKUT).

Identifier: DOID:9003763
Synonyms: ITGA8-RELATED CONDITION; RHDA1
Parent terms: is a renal agenesis
Evidence codes: ISO sequence orthology

Genes annotated directly (4):
- Ret (ret proto-oncogene): ISO from ClinVar PMID:10646792
- Itga8 (integrin subunit alpha 8): ISO from OMIM; ISO from ClinVar PMID:24439109
- Greb1l (GREB1 like retinoic acid receptor coactivator): ISO from ClinVar PMID:28492532
- Upk3a (uroplakin 3A): ISO from ClinVar PMID:25741868
